Organism: Mus musculus
Source: DoRothEA
Confidence scale: A (highest, curated) to E (lowest, predicted from motifs or co-expression)

Confidence A, negative mode of regulation (9):
- Myc (Myc proto-oncogene, bHLH transcription factor)
- Ptgs2 (prostaglandin-endoperoxide synthase 2)
- Ccnd1 (cyclin D1)
- Slc2a4 (solute carrier family 2 (facilitated glucose transporter), member 4)
- Apob (apolipoprotein B)
- Egfr (epidermal growth factor receptor)
- Mmp9 (matrix metallopeptidase 9)
- Apobr (apolipoprotein B receptor)
- Tshr (thyroid stimulating hormone receptor)

Confidence A, positive mode of regulation (32):
- Abcg3 (ATP binding cassette subfamily G member 3)
- Adipoq (adiponectin, C1Q and collagen domain containing)
- Angptl4 (angiopoietin-like 4)
- Atp2a2 (ATPase, Ca++ transporting, cardiac muscle, slow twitch 2)
- Bcl2 (B cell leukemia/lymphoma 2)
- Cd36 (CD36 molecule)
- Cd83 (CD83 antigen)
- Cdkn1a (cyclin dependent kinase inhibitor 1A)
- Cpt1b (carnitine palmitoyltransferase 1b, muscle)
- Cyp27a1 (cytochrome P450, family 27, subfamily a, polypeptide 1)
- Dbi (diazepam binding inhibitor)
- Fabp4 (fatty acid binding protein 4, adipocyte)
- Gk (glycerol kinase)
- Lipe (lipase E, hormone sensitive type)
- Lpl (lipoprotein lipase)
- Mmp1a (matrix metallopeptidase 1a (interstitial collagenase))
- Mmp1b (matrix metallopeptidase 1b (interstitial collagenase))
- Nr1d1 (nuclear receptor subfamily 1, group D, member 1)
- Nr1h3 (nuclear receptor subfamily 1, group H, member 3)
- Pck1 (phosphoenolpyruvate carboxykinase 1, cytosolic)
- Plin2 (perilipin 2)
- Pou2f1 (POU domain, class 2, transcription factor 1)
- Pten (phosphatase and tensin homolog)
- Rarb (retinoic acid receptor, beta)
- Retn (resistin)
- Sat1 (spermidine/spermine N1-acetyl transferase 1)
- Scarb1 (scavenger receptor class B, member 1)
- Serpine1 (serine (or cysteine) peptidase inhibitor, clade E, member 1)
- Tnfrsf11b (tumor necrosis factor receptor superfamily, member 11b (osteoprotegerin))
- Trp53 (transformation related protein 53)
- Ucp1 (uncoupling protein 1 (mitochondrial, proton carrier))
- Vldlr (very low density lipoprotein receptor)

Transcription factor: Pparg (peroxisome proliferator activated receptor gamma)
